# leptospirosis

Organism: Saccharomyces cerevisiae S288C
Source: Alliance of Genome Resources disease annotations
Evidence codes: IEA electronic annotation

A primary bacterial infectious disease that involves systemic infection, has material basis in Leptospira, which is transmitted by contact with water, food, or soil containing urine from the infected animals. The infection has symptom jaundice, has symptom chills, has symptom fever, has symptom muscle pain, and has symptom hepatomegaly.

Associated genes (1):
- AAH1 (adenine deaminase): marker via orthology, IEA based on Ada (Rno)

Identifier: DOID:2297
Synonyms: cane cutter fever; Fort Bragg fever; leptospira canicola infection; leptospira canicola infections; leptospiroses; leptospirosis canicola
Parent terms: is a primary bacterial infectious disease; is a Spirochaetales Infections; is a Gram-Negative Bacterial Infections
